Organism: Homo sapiens
Source: Alliance of Genome Resources disease annotations
Evidence codes: IAGP association of genotype and phenotype; IDA direct assay; IEA electronic annotation; IEP expression pattern; IMP mutant phenotype

Associated genes (76):
- ADAM10 (ADAM metallopeptidase domain 10): marker via orthology, IEA based on Adam10 (Rno)
- AKR1B1 (aldo-keto reductase family 1 member B): implicated, IAGP PMID:24360973; IMP PMID:21329682 | implicated via orthology, IEA based on Akr1b1 (Rno)
- ALDH18A1 (aldehyde dehydrogenase 18 family member A1): implicated, IAGP PMID:26320891
- ANXA1 (annexin A1): marker via orthology, IEA based on Anxa1 (Rno)
- B2M (beta-2-microglobulin): marker, IEP PMID:12567748
- BCOR (BCL6 corepressor): implicated, IAGP PMID:15004558
- BFSP2 (beaded filament structural protein 2): implicated, IAGP PMID:10729115
- BRCA2 (BRCA2 DNA repair associated): implicated via orthology, IEA based on Brca2 (Rno)
- CASP3 (caspase 3): marker via orthology, IEA based on Casp3 (Rno)
- CASP9 (caspase 9): marker via orthology, IEA based on Casp9 (Rno)
- CAT (catalase): marker, IEP PMID:15295623 | marker via orthology, IEA based on Cat (Rno)
- CCK (cholecystokinin): implicated via orthology, IEA based on Cck (Rno)
- CCL11 (C-C motif chemokine ligand 11): marker via orthology, IEA based on Ccl11 (Rno)
- CCL13 (C-C motif chemokine ligand 13): marker via orthology, IEA based on Ccl11 (Rno)
- CCS (copper chaperone for superoxide dismutase): implicated via orthology, IEA based on CCS1 (Sce)
- CDKN1B (cyclin dependent kinase inhibitor 1B): implicated via orthology, IEA based on Cdkn1b (Rno)
- CRIM1 (cysteine rich transmembrane BMP regulator 1): implicated via orthology, IEA based on crim1 (Dre)
- CRYAA (crystallin alpha A): implicated via orthology, IEA based on Cryaa (Rno), cryaa (Dre) | marker via orthology, IEA based on Cryaa (Rno)
- CRYAB (crystallin alpha B): marker via orthology, IEA based on Cryab (Rno) | implicated via orthology, IEA based on cryaba (Dre), cryabb (Dre)
- CRYBA1 (crystallin beta A1): implicated via orthology, IEA based on Cryba1 (Rno) | marker, IEP PMID:24520233 | implicated, IAGP PMID:20142846; IAGP PMID:21850182; IAGP PMID:22919269; 1 more
- CRYBA4 (crystallin beta A4): marker via orthology, IEA based on Cryba4 (Rno)
- CRYBB1 (crystallin beta B1): implicated, IAGP PMID:12360425
- CRYBB2 (crystallin beta B2): implicated via orthology, IEA based on crybb2 (Dre) | implicated, IAGP PMID:9158139; IAGP PMID:11424921
- CRYGA (crystallin gamma A): implicated via orthology, IEA based on Cryga (Mmu)
- CRYGC (crystallin gamma C): implicated, IAGP PMID:10521291
- CRYGD (crystallin gamma D): implicated via orthology, IEA based on Cryge (Mmu)
- CTH (cystathionine gamma-lyase): implicated via orthology, IEA based on Cth (Rno)
- DNASE2B (deoxyribonuclease 2 beta): implicated via orthology, IEA based on Dnase2b (Mmu)
- FAS (Fas cell surface death receptor): marker, IEP PMID:12658358
- FDFT1 (farnesyl-diphosphate farnesyltransferase 1): implicated via orthology, IEA based on Fdft1 (Rno)
- FGF2 (fibroblast growth factor 2): marker, IEP PMID:19491954
- G6PD (glucose-6-phosphate dehydrogenase): implicated via orthology, IEA based on G6pd (Rno)
- GALK1 (galactokinase 1): implicated, IAGP PMID:7670469
- GALT (galactose-1-phosphate uridylyltransferase): implicated, IMP PMID:34964137 | implicated via orthology, IEA based on Galt (Rno)
- GCLC (glutamate-cysteine ligase catalytic subunit): implicated via orthology, IEA based on Gclc (Mmu)
- GCNT2 (glucosaminyl (N-acetyl) transferase 2 (I blood group)): implicated, IAGP PMID:15161861
- GJA3 (gap junction protein alpha 3): implicated, IAGP PMID:15448617 | implicated via orthology, IEA based on Gja3 (Rno)
- GJA8 (gap junction protein alpha 8): implicated, IAGP PMID:9497259 | implicated via orthology, IEA based on Gja8 (Rno)
- GPX1 (glutathione peroxidase 1): implicated via orthology, IEA based on Gpx1 (Rno)
- GSR (glutathione-disulfide reductase): marker, IEP PMID:947404 | implicated via orthology, IEA based on Gsr (Rno)
- GSTM1 (glutathione S-transferase mu 1): implicated, IAGP PMID:7781744
- GSTT1 (glutathione S-transferase theta 1): implicated, IAGP PMID:20335620
- HSF4 (heat shock transcription factor 4): implicated, IAGP PMID:12089525 | implicated via orthology, IEA based on hsf4 (Dre)
- IL18 (interleukin 18): marker via orthology, IEA based on Il18 (Rno)
- INTS1 (integrator complex subunit 1): implicated via orthology, IEA based on ints1 (Dre)
- IPO13 (importin 13): implicated via orthology, IEA based on ipo13b (Dre)
- LIM2 (lens intrinsic membrane protein 2): implicated via orthology, IEA based on Lim2 (Mmu) | implicated, IAGP PMID:11917274
- LSS (lanosterol synthase): implicated, IAGP PMID:26200341 | implicated via orthology, IEA based on Lss (Mmu)
- MAF (MAF bZIP transcription factor): implicated, IAGP PMID:11772997; IAGP PMID:24664492; IAGP PMID:19182255
- MAP2K1 (mitogen-activated protein kinase kinase 1): implicated via orthology, IEA based on Map2k1 (Rno)
- MIP (major intrinsic protein of lens fiber): implicated, IAGP PMID:10802646
- MMP3 (matrix metallopeptidase 3): marker, IEP PMID:17062942
- MTHFR (methylenetetrahydrofolate reductase): implicated, IAGP PMID:16310481
- NFE2L2 (NFE2 like bZIP transcription factor 2): implicated, IAGP PMID:20064547
- NR3C1 (nuclear receptor subfamily 3 group C member 1): implicated via orthology, IEA based on Nr3c1 (Rno)
- OGG1 (8-oxoguanine DNA glycosylase): implicated, IAGP PMID:22306120
- PANK4 (pantothenate kinase 4 (inactive)): implicated via orthology, IEA based on Pank4 (Mmu) | implicated, IAGP
- PAX6 (paired box 6): implicated, IMP PMID:10954416 | implicated via orthology, IEA based on Pax6 (Mmu)
- PGRMC1 (progesterone receptor membrane component 1): implicated via orthology, IEA based on pgrmc1 (Dre)
- PIK3C2A (phosphatidylinositol-4-phosphate 3-kinase catalytic subunit type 2 alpha): implicated via orthology, IEA based on pik3c2a (Dre) | implicated, IAGP
- PIKFYVE (phosphoinositide kinase, FYVE-type zinc finger containing): implicated via orthology, IEA based on pikfyve (Dre)
- PITX3 (paired like homeodomain 3): implicated, IAGP PMID:15665340
- PON1 (paraoxonase 1): marker, IEP PMID:19439227
- PSMC3 (proteasome 26S subunit, ATPase 3): implicated via orthology, IEA based on psmc3 (Dre)
- RBM24 (RNA binding motif protein 24): implicated via orthology, IEA based on rbm24a (Dre)
- SIPA1L3 (signal induced proliferation associated 1 like 3): implicated via orthology, IEA based on sipa1l3 (Dre)
- SLC2A14 (solute carrier family 2 member 14): marker via orthology, IEA based on Slc2a3 (Rno)
- SLC2A3 (solute carrier family 2 member 3): marker via orthology, IEA based on Slc2a3 (Rno)
- SLC45A2 (solute carrier family 45 member 2): implicated via orthology, IEA based on slc45a2 (Dre)
- SLC9A1 (solute carrier family 9 member A1): implicated via orthology, IEA based on Slc9a1 (Rno)
- SOD1 (superoxide dismutase 1): implicated, IDA PMID:16254550; IAGP PMID:21921984 | marker, IEP PMID:23970468
- SORD (sorbitol dehydrogenase): implicated via orthology, IEA based on Sord (Mmu)
- TRPM3 (transient receptor potential cation channel subfamily M member 3): implicated via orthology, IEA based on Trpm3 (Mmu) | implicated, IAGP
- VPS13B (vacuolar protein sorting 13 homolog B): implicated via orthology, IEA based on Vps13b (Mmu)
- WFS1 (wolframin ER transmembrane glycoprotein): implicated via orthology, IEA based on Wfs1 (Rno)
- XDH (xanthine dehydrogenase): marker via orthology, IEA based on Xdh (Rno)

Associated genes: implicated, IAGP (14):
- SLC33A1 (solute carrier family 33 member 1)
- P3H2 (prolyl 3-hydroxylase 2)
- MED27 (mediator complex subunit 27)
- NOP10 (NOP10 ribonucleoprotein)
- XYLT2 (xylosyltransferase 2)
- MIR184 (microRNA 184)
- DKC1 (dyskerin pseudouridine synthase 1)
- FAR1 (fatty acyl-CoA reductase 1)
- SUPT7L (SPT7 like, STAGA complex subunit gamma)
- ARL2 (ARF like GTPase 2)
- TKFC (triokinase and FMN cyclase)
- JAM3 (junctional adhesion molecule 3)
- GFER (growth factor, augmenter of liver regeneration)
- CTDP1 (CTD phosphatase 1)

Shown not to apply (3):
- CAT : not marker, IEP PMID:11408722
- GSTM1 : not implicated, IAGP PMID:8631631
- GSTT1 : not implicated, IAGP PMID:22876127

Further genes annotated to more specific terms (58):
- TIMM29 (translocase of inner mitochondrial membrane 29)
- TIAM1 (TIAM Rac1 associated GEF 1)
- RAB3GAP1 (RAB3 GTPase activating protein catalytic subunit 1)
- CHMP4B (charged multivesicular body protein 4B)
- HSPB6 (heat shock protein family B (small) member 6)
- FTO (FTO alpha-ketoglutarate dependent dioxygenase)
- SIRT1 (sirtuin 1)
- BFSP1 (beaded filament structural protein 1)
- GSTP1 (glutathione S-transferase pi 1)
- RAB18 (RAB18, member RAS oncogene family)
- ITM2B (integral membrane protein 2B)
- FOXE3 (forkhead box E3)
- CRYBA2 (crystallin beta A2)
- HSPB1 (heat shock protein family B (small) member 1)
- HSPB8 (heat shock protein family B (small) member 8)
- SIL1 (SIL1 nucleotide exchange factor)
- EPG5 (ectopic P-granules 5 autophagy tethering factor)
- MT2A (metallothionein 2A)
- WRN (WRN RecQ like helicase)
- AGK (acylglycerol kinase)
- SLC25A6 (solute carrier family 25 member 6)
- CRYBB3 (crystallin beta B3)
- OPA3 (outer mitochondrial membrane lipid metabolism regulator OPA3)
- ABHD12 (abhydrolase domain containing 12, lysophospholipase)
- SLC25A5 (solute carrier family 25 member 5)
- NAT2 (N-acetyltransferase 2)
- CRYGB (crystallin gamma B)
- ERCC2 (ERCC excision repair 2, TFIIH core complex helicase subunit)
- ERCC1 (ERCC excision repair 1, endonuclease non-catalytic subunit)
- GEMIN4 (gem nuclear organelle associated protein 4)
- CRYGS (crystallin gamma S)
- SRD5A3 (steroid 5 alpha-reductase 3)
- UNC45B (unc-45 myosin chaperone B)
- FYCO1 (FYVE and coiled-coil domain autophagy adaptor 1)
- NHS (NHS actin remodeling regulator)
- SLC25A4 (solute carrier family 25 member 4)
- GLS (glutaminase)
- TDRD7 (tudor domain containing 7)
- LEMD3 (LEM domain containing 3)
- SLC16A12 (solute carrier family 16 member 12)
- INPP5K (inositol polyphosphate-5-phosphatase K)
- HSPB2 (heat shock protein family B (small) member 2)
- DNMBP (dynamin binding protein)
- HSPA1B (heat shock protein family A (Hsp70) member 1B)
- FTL (ferritin light chain)
- XRCC1 (X-ray repair cross complementing 1)
- TBC1D20 (TBC1 domain family member 20)
- EPHA2 (EPH receptor A2)
- VIM (vimentin)
- ATM (ATM serine/threonine kinase)
- TIAM2 (TIAM Rac1 associated GEF 2)
- SLC25A31 (solute carrier family 25 member 31)
- HYCC1 (hyccin PI4KA lipid kinase complex subunit 1)
- CLPB (ClpB family mitochondrial disaggregase)
- HYCC2 (hyccin PI4KA lipid kinase complex subunit 2)
- RAB3GAP2 (RAB3 GTPase activating non-catalytic protein subunit 2)
- LEMD2 (LEM domain nuclear envelope protein 2)
- COL11A1 (collagen type XI alpha 1 chain)

Disease: cataract
A lens disease characterized by clouding of the lens inside the eye which leads to a decrease in vision.
Identifier: DOID:83
Synonyms: cataracts; Lens Opacification; lens opacities; lens opacity; membranous cataract; membranous cataracts
Parent terms: is a monogenic disease; is a lens disease
Child terms with annotated genes: Kahrizi syndrome (1); Warburg micro syndrome (4); Vici syndrome (1); Nance-Horan syndrome (1); hypomyelinating leukodystrophy 5 (2); CASGID syndrome (1); ITM2B-related cerebral amyloid angiopathy 2 (1); neurodevelopmental disorder with cataracts, poor growth, and dysmorphic facies (1); cataract 47 (1); cataract 48 (3); foveal hypoplasia 1 (1); aniridia 1 (1); adult-onset myofibrillar myopathy 2A (6); Sengers syndrome (6); PHARC syndrome (1); Marinesco-Sjogren syndrome (1); congenital muscular dystrophy with cataracts and intellectual disability (1); cerebrooculofacioskeletal syndrome 2 (1); cerebrooculofacioskeletal syndrome 4 (1); neurodevelopmental disorder with microcephaly, cataracts, and renal abnormalities (1); 3-methylglutaconic aciduria type 7 (1); cataract 6 multiple types (1); cataract 34 multiple types (1); cataract 1 multiple types (1); cataract 27 (1); cataract 4 multiple types (1); cataract 2 multiple types (2); cataract 39 multiple types (1); cataract 42 (1); cataract 18 (1); cataract 12 multiple types (1); cataract 20 multiple types (1); cataract 41 (1); cataract 13 with adult i phenotype (1); cataract 46 juvenile-onset (2); cataract 38 (1); cataract 36 (1); cataract 30 (1); cataract 11 multiple types (1); cataract 16 multiple types (1); cataract 15 multiple types (1); cataract 14 multiple types (1); cataract 5 multiple types (1); cataract 21 multiple types (1); cataract 10 multiple types (1); cataract 43 (1); cataract 7 (1); cataract 45 (1); cataract 19 multiple types (1); cataract 33 (1); cataract 31 multiple types (1); cataract 9 multiple types (2); cataract 44 (1); cataract 22 multiple types (1); cataract 3 multiple types (1); cataract 17 multiple types (1); cataract 23 (1); cataract 40 (1); hereditary spastic paraplegia 9A (1); hyperferritinemia-cataract syndrome (1)
